Organism: Homo sapiens
Source: miEAA, miRWalk GO mature

microRNAs (32):
- hsa-miR-30b-5p
- hsa-miR-27b-3p
- hsa-miR-326
- hsa-miR-20b-5p
- hsa-miR-199b-5p
- hsa-miR-335-5p
- hsa-miR-128-3p
- hsa-miR-106b-3p
- hsa-miR-424-5p
- hsa-miR-34c-5p
- hsa-miR-18a-5p
- hsa-miR-148b-3p
- hsa-miR-34b-3p
- hsa-miR-200b-3p
- hsa-miR-144-3p
- hsa-miR-375-3p
- hsa-miR-93-3p
- hsa-miR-33a-5p
- hsa-miR-181a-5p
- hsa-miR-107
- hsa-miR-24-3p
- hsa-let-7b-5p
- hsa-miR-20a-5p
- hsa-miR-449a
- hsa-miR-138-5p
- hsa-miR-1-3p
- hsa-miR-30a-5p
- hsa-miR-23b-3p
- hsa-miR-34a-5p
- hsa-miR-10b-5p
- hsa-miR-129-5p
- hsa-miR-519c-3p

microRNA set: GO0003208 cardiac ventricle morphogenesis
